Organism: Homo sapiens
Source: Probes & Drugs

Targets (9):
- ALK (ALK receptor tyrosine kinase): biochemical pActivity 4.38
- AURKB (aurora kinase B): biochemical pActivity 5.52
- IGF1R (insulin like growth factor 1 receptor): biochemical pActivity 4.48
- KDR (kinase insert domain receptor): biochemical pActivity 4.93
- NUAK1 (NUAK family kinase 1): biochemical pActivity 4.48
- PIM1 (Pim-1 proto-oncogene, serine/threonine kinase): biochemical pActivity 6.52
- PKN1 (protein kinase N1): biochemical pActivity 4.26
- PLK1 (polo like kinase 1): biochemical pActivity 4.12
- SRC (SRC proto-oncogene, non-receptor tyrosine kinase): biochemical pActivity 4.46

Compound: NORLICHEXANTHONE
